Organism: Caenorhabditis elegans
Source: WormBase development annotations

Genes expressed at this stage: WBPaper00040986 (56):
alr-1, ama-1, attf-4, C25D7.10, C50F7.5, cdc-5L, ceh-16, ceh-21, ceh-41, ceh-43, ceh-6, cep-1, cnd-1, dhhc-10, die-1, dsl-1, egl-27, egl-5, elt-1, elt-6, eor-1, F21D5.9, fkh-4, gadr-1, ges-1,
glp-1, lin-26, lin-39, lsy-27, mab-5, madf-10, mnm-2, moe-3, myrf-2, nfyb-1, nhr-171, nhr-23, nhr-25, nhr-49, nhr-68, nhr-69, pal-1, pgp-3, pha-4, R144.3, rad-54.L2, rbm-26, saeg-2, sdz-28, sup-37,
swsn-7, tbx-8, tps-2, ttx-3, unc-130, zip-8

Life stage: 393 min post first-cleavage Ce
The time period encompassing the 393rd minute post first cleavage at 20 Centigrade with respect to Sulston's lineage tree.
Identifier: WBls:0000504
Parent terms: is a occurrent; is a C. elegans life stage occurring during comma embryo; part of comma embryo Ce
